aspartyl-tRNA aminoacylation
Candida tropicalis MYA-3404, Gene Ontology annotations

The process of coupling aspartate to aspartyl-tRNA, catalyzed by aspartyl-tRNA synthetase. The aspartyl-tRNA synthetase is a class-II synthetase. The activated amino acid is transferred to the 3'-OH group of an aspartic acid accetping tRNA.

Identifier: GO:0006422
Parent terms: is a tRNA aminoacylation for protein translation
Aspect: biological process
Evidence codes: IEA electronic annotation

Genes annotated directly (1):
- DPS1-1 (aspartate--tRNA ligase): acts upstream of or within, IEA
